Organism: Mus musculus
Source: Gene Ontology annotations
Aspect: molecular function
Evidence codes: IBA biological aspect of ancestor; IDA direct assay; IEA electronic annotation; ISO sequence orthology

Genes annotated directly (5):
- Pyroxd1 (pyridine nucleotide-disulphide oxidoreductase domain 1): enables, IEA; ISO
- Nlrp3 (NLR family, pyrin domain containing 3): enables, IDA PMID:18403674; IEA; ISO
- Adcy10 (adenylate cyclase 10): enables, IBA
- Castor1: enables, IEA; ISO
- Gmppa (GDP-mannose pyrophosphorylase A): enables, IEA; ISO; ISO (part of biological regulation; occurs in cytosol; directly negatively regulates mannose-1-phosphate guanylyltransferase (GTP) activity) PMID:33755596; ISO (occurs in cytosol; directly negatively regulates mannose-1-phosphate guanylyltransferase (GTP) activity) PMID:33986552

Further genes annotated to more specific terms (73):
Arfip2, Aunip, Dctn1, Dmc1, Efcab9, Efhb, Efhd1, Efhd2, Egln2, Ercc6, Gck, Gckr, Gcn1, Gltp, Hdac6, Ica1, Ica1l, Map3k20, Micu1, Micu2, Micu3, Mlh1, Mlh3, Msh2, Msh3,
Msh4, Msh5, Msh6, Ndufs2, Osbpl1a, Park7, Pelo, Pick1, Pkd2l1, Pms1, Pms2, Rab7, Rad23b, Rad51, Rad51b, Rad51c, Rad51d, Rilp, Sar1a, Sar1b, Scn7a, Sirt6, Slc38a9, Slc39a4, Syt1,
Syt10, Syt11, Syt12, Syt13, Syt15, Syt17, Syt2, Syt3, Syt4, Syt5, Syt6, Syt7, Syt8, Syt9, Tmem63a, Tmem63b, Tmem63c, Trpa1, Trpv4, Xpc, Xrcc2, Xrcc3, Zfp598

GO term: molecular sensor activity
Binding to a molecule and eliciting a change in the protein's activity in response to the intracellular level of that molecule.
Identifier: GO:0140299
Synonyms: small molecular sensor activity; small molecule sensing activity
Parent terms: is a molecular function regulator activity
Child terms with annotated genes: osmosensor activity (7); oxygen sensor activity (3); lipid sensor activity (6); membrane curvature sensor activity (4); DNA damage sensor activity (21); metal ion sensor activity (23); amino acid sensor activity (3); glucose sensor activity (2); stalled ribosome sensor activity (4)
